Organism: Homo sapiens
Source: miEAA, miRTarBase mature

microRNAs (1):
- hsa-miR-335-5p

microRNA set: ATOH1
